Organism: Mus musculus
Source: Gene Ontology annotations
Aspect: biological process
Evidence codes: IBA biological aspect of ancestor; IEA electronic annotation; IMP mutant phenotype; ISO sequence orthology; ISS sequence or structural similarity

Genes annotated directly (5):
- Cnst (consortin, connexin sorting protein): involved in, IEA; ISS; IBA; ISO
- Rack1 (receptor for activated C kinase 1): involved in, ISS; IEA; ISO
- Cln3 (CLN3 lysosomal/endosomal transmembrane protein, battenin): involved in, IMP PMID:24227717
- Atp2c1 (ATPase, Ca++-sequestering): involved in, IMP PMID:19793975; ISS; IEA; ISO
- Acsl3 (acyl-CoA synthetase long-chain family member 3): involved in, IEA; ISO

GO term: positive regulation of Golgi to plasma membrane protein transport
Any process that activates or increases the frequency, rate or extent of the transport of proteins from the Golgi to the plasma membrane.
Identifier: GO:0042998
Synonyms: up regulation of Golgi to plasma membrane protein transport; up-regulation of Golgi to plasma membrane protein transport; upregulation of Golgi to plasma membrane protein transport
Parent terms: is a regulation of Golgi to plasma membrane protein transport; is a positive regulation of protein transport; is a positive regulation of protein localization to plasma membrane
Regulates: positively regulates Golgi to plasma membrane protein transport
